Organism: Homo sapiens
Source: ChEA3 tissue library, osteoblast
Content: genes co-expressed with the factor in samples of this tissue

Co-expressed genes (300):
KCTD1, HIF1A, DLC1, FBXW8, PPP2R3A, CDC42EP3, AAK1, PAWR, MAGI1, CCDC6, CDH2, ARID5B, ZNF217, TTC3, PCDHGB4, SEC23IP, BICD1, AL109923.1, ASCC3, CHD9, FN1, TIGD6, FAM114A2, UGGT1, FAM114A1,
RCN1, ANKRD27, USO1, TSPAN2, CTNND1, PRR14L, TYW1, OTUB2, TENT4B, WDR20, FNDC3B, NBEAL1, ZNF644, MTCL1, STYX, NACC2, RSPRY1, KLF12, RANBP2, SEL1L3, HDLBP, PPP1R13B, YEATS2, CSNK1G1, RAB3GAP2,
DNAJC16, COG7, PIP4K2A, TANC2, GOPC, CARNMT1, SEC24A, UBE3A, AGPAT3, ZNF69, KLF7, CLASP1, MLLT10, NRG1, TPM1, MRAS, SYNC, ZMYM4, TMED2, UBE4B, AVL9, CD2AP, SBNO1, LMO7, FAM193A,
CEP104, ALDH18A1, RP11-244H3.4, CNOT4, RASAL2, ZFP64, ATXN2, TRIP11, ARHGAP31, KDM5B, PPP1R12A, GLIPR1, SH3BP4, ATXN1, MBNL2, TRIO, WDR44, FRMD6, TIGD2, OSBP, LIG3, SEC31A, PTPN14, TENM3, RASSF9,
TCP11L1, URI1, MINAR1, ARFGEF1, VWA8, WWC2, PWWP2A, DIP2B, RNF111, BTBD7, ZNF518B, ZNF407, RPGRIP1L, LMTK2, ATP7B, ICE1, KPNA6, HELZ, OSBPL9, DDX6, ARMH4, AKAP9, PDXDC1, SH3RF1, GRPEL2,
ANKRD17, YTHDF3, TMX2P1, AP3D1, LCOR, TAOK3, MAML2, CNST, GPR135, PLPP6, NLN, IFFO2, UFL1, NUAK1, ZNF827, SNX25, ARK2N, LEMD3, EXT1, LRRFIP1P1, SEC23A, GOLGA5, POLR3B, SLC35B4, RREB1,
SEC16A, BIVM-ERCC5, RYK, SUPT20H, RPS6KC1, KDM4A, MAGED4, SCN8A, RLIM, FAP, KCTD10, RP11-438J1.1, RNF216P1, JHY, RAB2A, ADAMTS6, ARHGAP1, SLC10A7, FAM120B, TMED7, DIAPH2, SAMD15, ALDH1B1, BICD2, SRPK2,
GOLGA3, CPEB4, KLHL27, SNX30, MXD1, EIF2AK4, PUM1, LIMS1, CDK12, CHD8, MAPK10, ZBED4, PAICSP1, PRRC1, CEMIP2, RP11-449H3.3, NIN, ETV6, DIS3, ALG2, ZNF260, ASH1L, KRTAP1-1, DIDO1, TMCC1,
CRIM1, PXDC1, ITGAV, CSNK1G3, TXNDC15, BACH1, SLC4A7, ZDHHC20, P3H4, EFNB2, PRKAB2, SGPP1, PRAG1, PPFIBP1, XPR1, RP11-494K3.2, SLC35D1, MAGED4B, OPA1, PMS2CL, BRAF, SLC39A6, SKIC3, CFAP263, BAIAP2L1,
LONP2, TUT7, ANKRD26, RLF, RBBP5, DOCK10, SND1, KIF26B, MFAP3L, CUL5, THRAP3, NCOR1, AK3P5, MYADM, CEP85L, LARP1B, SATB2, SELPLG, TMEM263, XIAP, DOP1B, HSPB7, ENC1, FBLIM1, GPR34,
ZDHHC7, CACNA2D1, ZC2HC1A, ROBO1, ZCCHC7, SGTB, PARN, NUFIP2, SETD7, CAMSAP1, SPTY2D1, VCPIP1, RNF216, SLC39A9, CDK13, COL5A1, SLC30A9, KPNA4, MIOS, PIK3CB, DTD2, LRP2BP, SSR1, REST, COPA,
KMT2E, LMBR1, SLC4A3, MYLK, TET2, CASK, ZNF24, ZMPSTE24, SS18, RSF1, SMO, ZNF699, RP1-217P22.2, KIF13A, PHF20L1, AFF4, DDAH1, ARFGAP3, C21orf91, ROS1, ZNF609, SLC35F5, GIT2, UBE3C, CUL4B

Transcription factor: ZNF281 (zinc finger protein 281)
